Organism: Bos taurus
Source: Gene Ontology annotations
Aspect: biological process
Evidence codes: IEA electronic annotation

Genes annotated directly (1):
- CNBP (CCHC-type zinc finger nucleic acid binding protein): involved in, IEA

GO term: G-quadruplex DNA formation
A DNA metabolic process that results in the formation of G-quadruplex DNA structures, in which groups of four guanines adopt a flat, cyclic Hoogsteen hydrogen-bonding arrangement known as a guanine tetrad or G-quartet. The stacking of several layers of G-quartets forms G-quadruplexes, in which one or more DNA single strands are assembled in parallel and/or antiparallel, with interactions that can be either intra- or intermolecular in nature.
Identifier: GO:0071919
Synonyms: G quadruplex DNA formation; G quartet DNA formation; G-quartet DNA formation
Parent terms: is a DNA metabolic process
